Transcription factor: GATA6 (GATA binding protein 6)
Species: Homo sapiens
Database: ChEA3 tissue library, pancreas
Content: genes co-expressed with the factor in samples of this tissue

Co-expressed genes (300):
FOXA1 HEPH KDM6A GATA4 LAMA1 SBK1 MARCKSL1 CLDN6 AC104131.1 MEX3A RHOU ISX APOE FIGNL2 GPRC5C CD276 TEAD2 TSPAN6 PCDHB2 SEMA6A CDH2 RAB11FIP4 CDX2 CGN PCDHGB4
LRRN1 SPMIP5 IGF2BP1 TMEM98 MFAP2 DOK4 MMP15 FGFR2 DSC2 SSBP3 PCDHB5 GUCA1A LAMB1 SOX11 CPXM1 CASK QPRT AMOT COL4A6 ARID3B ADAMTS7 RBM46 FZD7 KDM5B AMHR2
CTD-2005D20.1 ADAMTS16 CADM4 NREP RNASEH1P1 FBN3 FREM2 FZD5 HIC2 NLGN4X SCUBE3 IGSF3 SOX4 ARID3A MDK SLC7A3 CAMSAP3 GYG2 CRISPLD1 COL4A5 MAGI1 LYPD1 CDH6 HABP2 IGDCC3
COL26A1 HNF4A PMEL TMEFF1 RP11-350D17.3 LIN28A SSC4D ARSL MACROH2A2 VIL1 HNRNPA0 PURG LYPD6B TLE1 ACSS3 GTF2IP4 ZFP36L2 SINHCAF TYRO3 CLIC6 KEL CCDC8 GPC2 SULT1C4 CTNND2
ZNF703 SP8 LYPD6 DBN1 SMTNL2 ADGRA3 VWCE BMF PABPC4L SMIM10L2A NINL MAN2B1 CBX2 TGIF2 ARHGAP42P2 DPY19L3 ARHGAP42 BCL7A MYCN PLPPR3 LRIG3 GPRIN2 RARB NNAT EMID1
NPPB SLC2A3 GAL3ST3 RBPMS PPFIBP2 COL2A1 ZNF532 DDAH2 SLC44A3 EFNB2 FRAS1 CNTNAP2 LIN28B DIPK2A LHFPL1 PRR5-ARHGAP8 CKAP4 PAPSS1 FBLIM1 ZNF764 PRMT2IP CD24 SALL4 CRACD IGLON5
VRTN SPINT1 PXDN SHROOM3 SMO ATXN7L3 ART5 MEX3D TNFRSF10B ADGRL3 ZC4H2 ENC1 TRIM24 PRSS35 NCK2 SPRING1 BMP2 TLCD4 FZD2 PKP2 FBLN1 MTTP BDH2 DNAJC22 ANOS1
EXOC7 GLB1 GPC6 SLC30A10 DSG2 MAGED4B CCDC60 OLFML3 CNN3 HTR1E PLEKHG6 UGT3A1 TMEM47 VEZT DCAF12L2 TMSB15A TRPC4 NECTIN2 ANKRD53 CLDN19 FSTL1 OTX2 PKDCC TUBB2B FARP1
LLGL1 VTN IGFBP2 RBM15B SERINC5 TMEM35A AMBP ANKS1A DNMT3A HYAL2 NPY5R SPHK2 RASSF9 MARCKS EFS TRABD2B GALM TMTC4 PDE9A BAMBI ECE1 CPN1 WFIKKN1 PLCD1 HUNK
MIDN PDE11A SYTL5 NUAK1 PCDHGA11 ADAMTS19 GPC3 LRRC1 RP11-235G24.2 NR6A1 RNASEH1P2 FILIP1L TSPAN14 VGLL4 CDKN2B EFNA4 CTXN1 ZNRF1 SERPINH1 PLD3 IPO5P1 C5 SLC22A23 FGFR4 TBX22
KALRN GPR161 PTN CCDC160 SERPINF1 GLDC EPHB4 INAVA CSRP2 SMIM10L2B OCLN LEFTY2 TBC1D16 AUTS2 GPC4 KRT8 SVOPL RCOR2 SLC7A7 NR2F6 PBX1 MOXD1 PHETA1 PDE3A ST8SIA2
NMRK2 NIPSNAP1 TAC3 NAV2 ZFP42 ADGRL2 CCKBR GLYATL1 EPHA1 PTPRG KRT8P36 GASK1B NPFFR2 CDH3 LYPLA2 PPP2R3A TMEM178A ROR2 AGPAT4 RP5-961K14.1 IHH OVOL1 ZNF219 DACT2 RP11-468N14.09
